# spindle position orientation defective early emb WBPhenotype:0000761

Organism: Caenorhabditis elegans
Source: WormEnrichr library RNAi Phenotypes WormBase 2018
Set type: genes associated with a phenotype

Genes (34):
- air-2 (Aurora/IPL1-related protein kinase 2)
- arx-1 (Actin-related protein 3)
- ben-1 (Tubulin beta chain)
- bub-3 (Mitotic checkpoint protein bub-3)
- C33D9.13 (uncharacterized protein)
- cap-2 (F-actin-capping protein subunit beta)
- cdc-42 (Cell division control protein 42 homolog)
- cdk-4 (Cyclin-dependent kinase 4 homolog)
- chp-1 (Cysteine and histidine-rich domain-containing protein 1)
- dnc-1 (Dynactin subunit 1;Dynein associated protein domain-containing protein)
- dnc-2 (putative dynactin subunit 2)
- eat-3 (Dynamin-like GTPase OPA1, mitochondrial)
- enpl-1 (Endoplasmin homolog)
- F35A5.8 (BAR domain-containing protein;SH3 domain-containing GRB2-like protein B1)
- goa-1 (Guanine nucleotide-binding protein G(o) subunit alpha)
- gpb-1 (Guanine nucleotide-binding protein subunit beta-1;WD_REPEATS_REGION domain-containing protein)
- klc-1 (Kinesin light chain)
- klc-2 (Kinesin light chain)
- lin-5 (Spindle apparatus protein lin-5)
- lis-1 (Lissencephaly-1 homolog)
- mlc-4 (Myosin regulatory light chain)
- nmy-2 (Myosin-11)
- nud-1 (Nuclear migration protein nudC)
- ooc-5 (Torsin-like protein)
- paa-1 (putative serine/threonine-protein phosphatase PP2A regulatory subunit)
- par-1 (Serine/threonine-protein kinase par-1)
- par-2 (RING-type domain-containing protein)
- par-6 (Partitioning defective protein 6)
- rga-8 (Rho-GAP domain-containing protein)
- tbb-1 (Tubulin beta chain)
- tbb-2 (Tubulin beta-2 chain)
- uaf-1 (Splicing factor U2AF 65 kDa subunit)
- unc-73 (CRAL-TRIO domain-containing protein;DH domain-containing protein;Rho guanine nucleotide exchange factor 26;Triple functional domain protein)
- zyg-9 (Zygote defective protein 9)
